GO term: post-Golgi vesicle-mediated transport
Species: Bos taurus
Database: Gene Ontology annotations
Description: The directed movement of substances from the Golgi to other parts of the cell, including organelles and the plasma membrane, mediated by small transport vesicles.
Identifier: GO:0006892
Synonyms: post-Golgi transport
Parent terms: is a Golgi vesicle transport
Child terms with annotated genes: Golgi to plasma membrane transport (36); Golgi to endosome transport (9); Golgi to vacuole transport (19)
Aspect: biological process
Evidence codes: IEA electronic annotation

Genes annotated directly (2):
- MYO5A (myosin VA): involved in, IEA
- SORL1 (sortilin related receptor 1): involved in, IEA

Further genes annotated to more specific terms (62):
VAMP7 AP3M1 GAK AP3S2 KLHL20 EXOC2 DOP1B LAMP1 AP1AR RAB14 EXOC4 PHAF1 STXBP5L ARL3 F1N380 KRT18 SPTBN1 GGA3 EXOC6 DOP1A CEP19 SEC16A AMN AP2M1 SYS1
AP1M1 GOLPH3L AP1G1 EPS15 AP3D1 ARFRP1 CCDC91 VTI1B RAB34 AP4M1 DYNLT1 ANK3 EXOC6B CORO7 BLZF1 PREPL GGA2 AP3M2 AP1M2 LAPTM5 CCDC93 EXOC8 GGA1 VAMP5 LLGL1
RAB26 COMMD1 M6PR NSF RAB13 TM9SF4 RAB31 IGF2R RABEP1 CLN3 GOLGA7 AP3S1
